microRNA set: CRAMP1L
Species: Homo sapiens
Database: miEAA, NPInter mature

microRNAs (19):
- hsa-miR-1248
- hsa-miR-32-3p
- hsa-miR-877-3p
- hsa-miR-374b-3p
- hsa-miR-7-1-3p
- hsa-miR-338-3p
- hsa-miR-889-3p
- hsa-miR-410-3p
- hsa-miR-940
- hsa-miR-150-3p
- hsa-miR-502-3p
- hsa-miR-154-3p
- hsa-miR-130b-3p
- hsa-miR-374a-3p
- hsa-miR-193b-3p
- hsa-miR-7-2-3p
- hsa-miR-369-3p
- hsa-miR-186-3p
- hsa-miR-448
